Human betaherpesvirus 5 DNA polymerase processivity subunit (gene: UL44)
Homo sapiens, Enrichr library Virus-Host PPI P-HIPSTer 2020

Set type: human proteins that interact, or are predicted to interact, with a virus or viral protein
Resource: http://phipster.org/

Genes (10):
PCNA, ITGA4, GSK3B, AP2A1, CSNK2A1, GRB2, CTNNB1, ATM, FN1, RAD9A
